phosphatidylinositol metabolic process
Rattus norvegicus, Gene Ontology annotations

The chemical reactions and pathways involving phosphatidylinositol, any glycophospholipid in which a sn-glycerol 3-phosphate residue is esterified to the 1-hydroxyl group of 1D-myo-inositol.

Identifier: GO:0046488
Synonyms: phosphatidylinositol metabolism; phosphoinositide metabolic process; phosphoinositide metabolism; PtdIns metabolic process; PtdIns metabolism
Parent terms: is a glycerophospholipid metabolic process
Child terms with annotated genes: phosphatidylinositol biosynthetic process (16); phosphatidylinositol catabolic process (5); phosphatidylinositol acyl-chain remodeling (2); phosphatidylinositol dephosphorylation (29)
Aspect: biological process
Evidence codes: IBA biological aspect of ancestor; IDA direct assay; IEA electronic annotation; IEP expression pattern; IMP mutant phenotype; ISO sequence orthology; ISS sequence or structural similarity; NAS non-traceable author statement

Genes annotated directly (15):
- Plcb2 (phospholipase C, beta 2): involved in, ISS; IBA; IEA; ISO
- Nudt4 (nudix hydrolase 4): involved in, NAS PMID:11331144
- Synj2 (synaptojanin 2): involved in, ISO
- Pla2g3 (phospholipase A2, group III): involved in, IEA; ISO
- Plcd1 (phospholipase C, delta 1): involved in, ISS; ISO
- Plch2 (phospholipase C, eta 2): acts upstream of or within, ISO | involved in, IEA; ISO
- Plcg1 (phospholipase C, gamma 1): involved in, IDA PMID:7531435; IBA
- Ip6k3 (inositol hexakisphosphate kinase 3): involved in, IEA; ISO
- Plcb3 (phospholipase C beta 3): involved in, IBA; ISO
- Galr2 (galanin receptor 2): involved in, IDA PMID:9305929
- Synj1 (synaptojanin 1): acts upstream of or within, ISO | involved in, IDA PMID:8552192; IEA
- Plcb1 (phospholipase C beta 1): involved in, IEP PMID:12786971; IBA; IEA; ISO
- Agap2 (ArfGAP with GTPase domain, ankyrin repeat and PH domain 2): involved in, IMP PMID:21847098
- Pik3r5 (phosphoinositide-3-kinase, regulatory subunit 5): involved in, IDA PMID:12882977
- Pik3r1 (phosphoinositide-3-kinase regulatory subunit 1): involved in, IDA PMID:12882977

Genes annotated directly: involved in, IBA (5):
- Plcl1 (phospholipase C-like 1)
- Plce1 (phospholipase C, epsilon 1)
- Plcb4 (phospholipase C, beta 4)
- Plcg2 (phospholipase C, gamma 2)
- Plcl2 (phospholipase C-like 2)

Genes annotated directly: acts upstream of or within, ISO | involved in, IEA (4):
Pip4k2b, Pip5k1a, Pip5k1b, Pip5k1c

Genes annotated directly: acts upstream of or within, ISO (4):
Fig4, Inpp5e, Mtmr2, Mboat7

Genes annotated directly: involved in, IEA (6):
- Ipmk (inositol polyphosphate multikinase)
- Pip4k2a (phosphatidylinositol-5-phosphate 4-kinase type 2 alpha)
- Pikfyve (phosphoinositide kinase, FYVE-type zinc finger containing)
- Ip6k2 (inositol hexakisphosphate kinase 2)
- Pip5kl1 (phosphatidylinositol-4-phosphate 5-kinase-like 1)
- Pip4k2c (phosphatidylinositol-5-phosphate 4-kinase type 2 gamma)

Further genes annotated to more specific terms (31):
- Impa1 (inositol monophosphatase 1)
- Lclat1 (lysocardiolipin acyltransferase 1)
- Bpnt1 (3'(2'), 5'-bisphosphate nucleotidase 1)
- Cdipt (CDP-diacylglycerol--inositol 3-phosphatidyltransferase)
- Pi4k2a (phosphatidylinositol 4-kinase type 2 alpha)
- Mtmr6 (myotubularin related protein 6)
- Pten (phosphatase and tensin homolog)
- Cds1 (CDP-diacylglycerol synthase 1)
- Mtmr7 (myotubularin related protein 7)
- Vac14 (VAC14 component of PIKFYVE complex)
- Inpp5a (inositol polyphosphate-5-phosphatase A)
- Pip4p2 (phosphatidylinositol-4,5-bisphosphate 4-phosphatase 2)
- Inpp5f (inositol polyphosphate-5-phosphatase F)
- Inpp5b (inositol polyphosphate-5-phosphatase B)
- Mtmr4 (myotubularin related protein 4)
- Inpp1 (inositol polyphosphate-1-phosphatase)
- Ocrl (OCRL, inositol polyphosphate-5-phosphatase)
- Inpp5j (inositol polyphosphate-5-phosphatase J)
- Sacm1l (SAC1 like phosphatidylinositide phosphatase)
- Mtmr1 (myotubularin related protein 1)
- Pip4p1 (phosphatidylinositol-4,5-bisphosphate 4-phosphatase 1)
- Sh3yl1 (SH3 and SYLF domain containing 1)
- Inpp4b (inositol polyphosphate-4-phosphatase type II B)
- Mtmr3 (myotubularin related protein 3)
- Dgke (diacylglycerol kinase epsilon)
- Inppl1 (inositol polyphosphate phosphatase-like 1)
- Inpp5d (inositol polyphosphate-5-phosphatase D)
- Impa2 (inositol monophosphatase 2)
- Bpnt2 (3'(2'), 5'-bisphosphate nucleotidase 2)
- Mtm1 (myotubularin 1)
- Inpp5k (inositol polyphosphate-5-phosphatase K)
